Organism: Homo sapiens
Source: Probes & Drugs

Targets (4):
- ALDH1A1 (aldehyde dehydrogenase 1 family member A1): biochemical pActivity 4.9
- RAB9A (RAB9A, member RAS oncogene family): biochemical pActivity 4.85
- NPC1 (NPC intracellular cholesterol transporter 1): biochemical pActivity 4.79
- PMP22 (peripheral myelin protein 22): biochemical pActivity 4.57

Compound: p-Fluoro-L-phenylalanine
